Organism: Mus musculus
Source: miEAA, GO Annotations indirect mature

microRNAs (11):
mmu-let-7e-5p mmu-miR-142a-3p mmu-miR-210-3p mmu-miR-29a-3p mmu-miR-29b-3p mmu-miR-3102-5p mmu-miR-340-5p mmu-miR-466d-5p mmu-miR-466i-5p mmu-miR-466k mmu-miR-466l-5p

microRNA set: transforming growth factor beta1 production (GO:0032905)
